Relations of Homo sapiens P2RX1 in MSigDB transcription factor motif sets, through Pathway Commons

P2RX1 has its expression controlled by ZIC1; ZIC3.